# umbilical artery smooth muscle

Organism: Homo sapiens
Source: Harmonizome dataset TISSUES Text-mining Tissue Protein Expression Evidence Scores
Set type: tissue
Association: protein-tissue associations from automated text-mining of biomedical literature
Measurement: association by text-mining

Genes (57):
HEMGN, TESK1, ATP2B1, PDE4C, FGF5, SSPN, FGFRL1, PDE1B, SPRY1, PTGER3, SPRY4, CAVIN1, PFN1, KNG1, PDE3B, ACE2, CACNA1H, PDE3A, PDE4D, GUCY2C, SLC7A11, NPR1, KCNJ8, SOCS3, SULT1E1,
RPTOR, CYP17A1, ADCY2, UTRN, PAPPA, ITPR3, TNFRSF1B, NOS2, CHRM3, STAT4, ITPR1, CDK4, CDK2, SLC8A1, NCOA1, CCND1, ANG, MMP2, FN1, JAK2, CASP9, TYMP, MMP9, RICTOR, PSMC6,
PDE5A, FGF1, PDE4A, PTGER4, IL4, RELA, MAP4
